clathrin-coated vesicle cargo loading, AP-3-mediated (GO:0035654)
Homo sapiens, miEAA, GO Annotations indirect mature

microRNAs (172):
hsa-miR-3162-5p, hsa-miR-193b-3p, hsa-miR-1197, hsa-miR-22-5p, hsa-miR-4425, hsa-miR-548d-3p, hsa-miR-4423-5p, hsa-miR-5693, hsa-miR-6516-5p, hsa-miR-548ac, hsa-miR-195-5p, hsa-miR-877-5p, hsa-miR-335-5p, hsa-miR-30c-2-3p, hsa-miR-7114-3p, hsa-miR-302b-5p, hsa-miR-5571-5p, hsa-miR-552-3p, hsa-miR-6499-3p, hsa-miR-5186, hsa-miR-4430, hsa-miR-185-5p, hsa-miR-2392, hsa-miR-548z, hsa-miR-6757-5p,
hsa-miR-4668-5p, hsa-miR-1250-3p, hsa-miR-215-5p, hsa-miR-664a-3p, hsa-miR-7-5p, hsa-miR-508-5p, hsa-miR-25-3p, hsa-miR-27a-3p, hsa-miR-7156-5p, hsa-miR-16-2-3p, hsa-miR-128-3p, hsa-miR-4311, hsa-miR-7151-3p, hsa-miR-363-3p, hsa-miR-5196-5p, hsa-miR-3662, hsa-miR-4279, hsa-miR-3135b, hsa-miR-764, hsa-miR-15a-5p, hsa-miR-192-5p, hsa-miR-615-3p, hsa-miR-6751-3p, hsa-miR-6774-5p, hsa-miR-1-3p,
hsa-miR-548bb-3p, hsa-miR-4293, hsa-miR-6739-5p, hsa-miR-6862-5p, hsa-miR-4781-3p, hsa-miR-4431, hsa-miR-1247-3p, hsa-miR-4438, hsa-miR-6727-3p, hsa-miR-7703, hsa-miR-421, hsa-miR-3664-5p, hsa-miR-6747-3p, hsa-miR-548h-3p, hsa-miR-4701-5p, hsa-miR-454-5p, hsa-miR-635, hsa-miR-6778-3p, hsa-miR-548aa, hsa-miR-375-3p, hsa-miR-122-5p, hsa-miR-6828-5p, hsa-miR-6849-3p, hsa-miR-545-5p, hsa-miR-6801-5p,
hsa-miR-922, hsa-miR-6883-3p, hsa-miR-761, hsa-miR-181a-5p, hsa-miR-16-5p, hsa-miR-92a-3p, hsa-miR-769-5p, hsa-miR-767-5p, hsa-miR-26b-5p, hsa-miR-6733-5p, hsa-miR-6086, hsa-miR-6807-5p, hsa-miR-500a-3p, hsa-miR-513a-5p, hsa-miR-627-3p, hsa-miR-101-3p, hsa-miR-744-5p, hsa-miR-140-3p, hsa-miR-3153, hsa-let-7b-5p, hsa-miR-367-3p, hsa-miR-4302, hsa-miR-181b-5p, hsa-miR-32-5p, hsa-miR-766-3p,
hsa-miR-4722-3p, hsa-miR-21-5p, hsa-miR-20a-5p, hsa-miR-4735-3p, hsa-miR-1976, hsa-miR-216a-3p, hsa-miR-181c-5p, hsa-miR-19a-3p, hsa-miR-4537, hsa-miR-4257, hsa-miR-548t-3p, hsa-miR-500b-3p, hsa-miR-455-3p, hsa-miR-153-5p, hsa-miR-484, hsa-miR-4646-5p, hsa-miR-18b-5p, hsa-miR-3945, hsa-miR-6077, hsa-miR-2116-5p, hsa-miR-4522, hsa-miR-19a-5p, hsa-miR-2116-3p, hsa-miR-1199-5p, hsa-miR-18a-5p,
hsa-miR-92b-3p, hsa-miR-100-5p, hsa-miR-4747-5p, hsa-miR-425-5p, hsa-miR-204-3p, hsa-miR-2052, hsa-miR-1305, hsa-miR-4786-5p, hsa-miR-3123, hsa-miR-195-3p, hsa-miR-4262, hsa-miR-19b-3p, hsa-miR-9-5p, hsa-miR-27b-3p, hsa-miR-6512-3p, hsa-miR-221-3p, hsa-miR-4291, hsa-miR-4716-5p, hsa-miR-15b-5p, hsa-miR-214-3p, hsa-miR-19b-1-5p, hsa-miR-18a-3p, hsa-miR-377-5p, hsa-miR-2467-3p, hsa-miR-181d-5p,
hsa-miR-10b-5p, hsa-miR-302d-5p, hsa-miR-548ap-3p, hsa-miR-3652, hsa-miR-1193, hsa-miR-3619-5p, hsa-miR-6720-5p, hsa-miR-4677-5p, hsa-miR-744-3p, hsa-miR-423-5p, hsa-miR-6501-5p, hsa-miR-30a-5p, hsa-miR-548m, hsa-miR-1180-5p, hsa-miR-4273, hsa-miR-192-3p, hsa-miR-6739-3p, hsa-miR-4445-5p, hsa-miR-449b-3p, hsa-miR-3681-3p, hsa-miR-19b-2-5p, hsa-miR-4253
